Organism: Homo sapiens
Source: Enrichr library Reactome Pathways 2024
Set type: genes taking part in a curated pathway
Resource: https://reactome.org/download-data

Genes (9):
LIN7B, RHOA, RHOB, RHOC, RHPN1, RHPN2, ROPN1, RTKN, TAX1BP3

Gene set: RHO GTPases Activate Rhotekin And Rhophilins
